Curated Gene Ontology annotations of one organism
Evidence codes: ISS sequence or structural similarity

5'-3' RNA polymerase activity (molecular function, GO:0034062)
- P07393 (RNA-directed RNA polymerase beta chain): enables, ISS

host cell plasma membrane (cellular component, GO:0020002)
- P07233 (Lysis protein): located in, ISS

Organism: Enterobacteria phage GA
